Hypotrichosis simplex
Homo sapiens, Enrichr library DisGeNET

Set type: genes associated with a disease
Resource: https://www.disgenet.org

Genes (21):
- APCDD1 (APC down-regulated 1)
- BDNF (brain derived neurotrophic factor)
- CCL2 (C-C motif chemokine ligand 2)
- CDSN (corneodesmosin)
- CSMD1 (CUB and Sushi multiple domains 1)
- CXCL8 (C-X-C motif chemokine ligand 8)
- DSG4 (desmoglein 4)
- ERBB3 (erb-b2 receptor tyrosine kinase 3)
- GALNT3 (polypeptide N-acetylgalactosaminyltransferase 3)
- GLUD1 (glutamate dehydrogenase 1)
- LIPH (lipase H)
- LPAR6 (lysophosphatidic acid receptor 6)
- MC1R (melanocortin 1 receptor)
- MTG1 (mitochondrial ribosome associated GTPase 1)
- MYD88 (MYD88 innate immune signal transduction adaptor)
- NRG1 (neuregulin 1)
- PTPN5 (protein tyrosine phosphatase non-receptor type 5)
- RPL21 (ribosomal protein L21)
- SNRPE (small nuclear ribonucleoprotein polypeptide E)
- TGIF1 (TGFB induced factor homeobox 1)
- TLR4 (toll like receptor 4)
